Kidney-L2-Lymphatic Endothelial
Homo sapiens, Enrichr library Azimuth 2023

Set type: marker genes of a cell type
Resource: https://azimuth.hubmapconsortium.org/

Genes (9):
FLRT2 MMRN1 ELK3 KALRN PKHD1L1 RELN CCL21 SEMA3A GRAPL
